# Congenital euryblepharon

Organism: Homo sapiens
Source: Enrichr library DisGeNET
Set type: genes associated with a disease
Resource: https://www.disgenet.org

Genes (9):
ACTB ACTG1 CDH1 CTNND1 DLX4 DVL1 DVL3 FZD2 WNT5A
